PFDN2 (Homo sapiens): relations recorded in curated interaction databases

PFDN2 interacts with ABCE1 (BioGRID) [PMID 25659154]; ACTB (HPRD) [PMID 14634002]; ACTR1A (BioGRID) [PMID 34079125]; ACTR2 (BioGRID) [PMID 34079125]; ACTR3 (BioGRID) [PMID 34079125]; AFG2A (BioGRID) [PMID 26472760]; ARF6 (IntAct) [PMID 17353931]; ARHGAP32 (BioGRID) [PMID 33961781]; ASXL2 (BioGRID) [PMID 36180891]; ASXL3 (BioGRID) [PMID 36180891]; BAP1 (BioGRID) [PMID 35446349]; BTRC (BioGRID) [PMID 25900982]; CAPZB (BioGRID) [PMID 35271311]; CCND2 (BioGRID) [PMID 27371349]; CCNF (BioGRID) [PMID 36114006]; CCT3 (BioGRID) [PMID 24981860]; CCT4 (BioGRID) [PMID 24981860]; CCT6A (BioGRID) [PMID 24981860]; CCT7 (BioGRID) [PMID 24981860]; CCT8 (BioGRID) [PMID 24981860, 35831314]; CD2AP (BioGRID) [PMID 26344197]; CDC37 (BioGRID) [PMID 35831314]; CDC40 (IntAct/BioGRID) [PMID 28514442, 33961781]; CDK17 (IntAct/BioGRID) [PMID 28514442, 33961781]; CFTR (IntAct) [PMID 29924966, 36012204].
PFDN2 interacts with CHAF1B (IntAct/BioGRID) [PMID 27705803]; CLNS1A (BioGRID) [PMID 22863883]; COPS5 (BioGRID) [PMID 31950832]; CPSF6 (BioGRID) [PMID 35831314]; CRCP (BioGRID) [PMID 24981860]; CUL1 (BioGRID) [PMID 35831314]; DBI (IntAct/BioGRID) [PMID 32296183]; DCAF12 (IntAct/BioGRID) [PMID 28514442, 33961781]; DCAF12L2 (BioGRID) [PMID 33961781]; DCAF4 (IntAct/BioGRID) [PMID 28514442, 33961781]; DCAF5 (BioGRID) [PMID 33961781]; DCAF6 (BioGRID) [PMID 37689310]; DCAF7 (IntAct/BioGRID) [PMID 27705803, 35016035, 37689310]; DDB2 (IntAct/BioGRID) [PMID 28514442, 33961781]; DDRGK1 (BioGRID) [PMID 32807901]; DEFB123 (BioGRID) [PMID 33961781]; DHFR2 (BioGRID) [PMID 34079125]; DNAAF10 (BioGRID) [PMID 24981860, 26344197, 28561026, 33961781]; DNAJB11 (BioGRID) [PMID 35831314]; DNM1L (IntAct/BioGRID) [PMID 29128334]; DTL (IntAct/BioGRID) [PMID 28514442, 33961781]; DUSP28 (BioGRID) [PMID 27432908]; DUSP9 (BioGRID) [PMID 27432908]; DYNC1I1 (BioGRID) [PMID 28718761]; DYNC1I2 (BioGRID) [PMID 28718761, 34079125].
PFDN2 interacts with EEF1AKMT3 (BioGRID) [PMID 23349634]; EFTUD2 (BioGRID) [PMID 28515276]; EGLN3 (BioGRID) [PMID 26972000]; EIF1B (IntAct) [PMID 17353931]; EIF6 (IntAct) [PMID 17353931]; ELAVL1 (BioGRID) [PMID 19322201]; ERBB3 (IntAct/BioGRID) [PMID 31980649]; ERCC8 (BioGRID) [PMID 29531219, 37689310]; EWSR1 (BioGRID) [PMID 24999758]; EYA4 (IntAct/BioGRID) [PMID 28514442, 33961781]; FBXW4 (BioGRID) [PMID 33961781]; FKBP6 (IntAct/BioGRID) [PMID 25036637]; FLNA (BioGRID) [PMID 26344197]; FOXO1 (BioGRID) [PMID 36964488]; FZR1 (BioGRID) [PMID 33306668]; GNB2 (IntAct/BioGRID) [PMID 25036637, 33961781, 37689310]; GNB5 (IntAct) [PMID 25036637]; GPN1 (BioGRID) [PMID 33961781]; GPN3 (BioGRID) [PMID 33961781]; GTF2F2 (IntAct) [PMID 20195357]; HDAC1 (IntAct/BioGRID) [PMID 23752268, 24981860]; HDAC2 (BioGRID) [PMID 24981860]; HINT1 (BioGRID) [PMID 26344197]; HSP90AA1 (BioGRID) [PMID 35831314]; HSP90AB1 (BioGRID) [PMID 35831314].
PFDN2 interacts with HSPA4 (BioGRID) [PMID 35831314]; HSPB1 (BioGRID) [PMID 26344197]; IGBP1 (BioGRID) [PMID 22939629]; IKBKE (IntAct) [PMID 17353931]; IQCB1 (IntAct/BioGRID) [PMID 21565611]; ITFG1 (BioGRID) [PMID 25437307]; KAT6A (BioGRID) [PMID 36180891]; KATNA1 (BioGRID) [PMID 33961781]; KATNB1 (IntAct/BioGRID) [PMID 28514442, 33961781, 37689310]; KCNK3 (IntAct) [PMID 36012204]; KCTD13 (IntAct/BioGRID) [PMID 28514442]; KIF21A (IntAct/BioGRID) [PMID 26496610]; KLHDC2 (IntAct/BioGRID) [PMID 28514442, 33961781]; KRTAP13-3 (BioGRID) [PMID 33961781]; L3MBTL2 (IntAct/BioGRID) [PMID 27705803]; LARP4 (BioGRID) [PMID 33961781]; LIMD1 (IntAct/BioGRID) [PMID 28514442]; LONP1 (BioGRID) [PMID 35831314]; MAP1B (BioGRID) [PMID 35777956]; MAP1LC3B (BioGRID) [PMID 31006538]; MAP3K3 (IntAct/DIP/BioGRID/HPRD) [PMID 14743216]; MAPK7 (IntAct/BioGRID) [PMID 23602568, 31980649, 32707033]; MAPT (IntAct) [PMID 35063084]; MARK2 (BioGRID) [PMID 35831314]; MCC (IntAct) [PMID 17353931].
PFDN2 interacts with MCM2 (BioGRID) [PMID 25963833]; MEPCE (BioGRID) [PMID 29845934]; MOB3C (BioGRID) [PMID 37536630]; MTFR1L (BioGRID) [PMID 33961781]; MYC (IntAct/BioGRID) [PMID 21150319, 35013218]; MYCN (BioGRID) [PMID 35013218]; MYZAP (BioGRID) [PMID 24981860]; NEDD1 (BioGRID) [PMID 23443559, 33961781]; NEK10 (IntAct/BioGRID) [PMID 32707033]; NSMAF (IntAct/BioGRID) [PMID 26496610]; NUP43 (BioGRID) [PMID 26912792, 32344865]; NUP50 (BioGRID) [PMID 26344197]; P4HB (BioGRID) [PMID 22863883]; PAN2 (IntAct/BioGRID) [PMID 19615732]; PCGF3 (IntAct/BioGRID) [PMID 27705803]; PCMT1 (BioGRID) [PMID 22939629]; PDRG1 (IntAct/BioGRID) [PMID 22939629, 24981860, 25036637, 28514442, 33961781]; PDZD8 (BioGRID) [PMID 35271311]; PEX7 (BioGRID) [PMID 33961781]; PFDN1 (IntAct/BioGRID/HPRD) [PMID 14634002, 16876117, 22939629, 24981860, 26344197, 28514442 and 1 more]; PFDN4 (IntAct/BioGRID/HPRD) [PMID 14634002, 22863883, 22939629, 24981860, 26344197, 28514442 and 1 more]; PFDN5 (IntAct/BioGRID/HPRD) [PMID 14634002, 22844532, 22863883, 22939629, 24981860, 25036637 and 5 more]; PFDN6 (BioGRID/HPRD) [PMID 14634002, 22939629, 24981860, 26344197, 33961781, 35271311]; PIH1D1 (BioGRID) [PMID 24981860, 31738558, 33961781]; PIK3R4 (IntAct/BioGRID) [PMID 32707033].
PFDN2 interacts with PINX1 (IntAct) [PMID 17353931]; PIP5K1A (IntAct/BioGRID) [PMID 28514442, 33961781]; PKNOX1 (IntAct) [PMID 35914814]; PLEKHA4 (BioGRID) [PMID 31091453]; POC1A (IntAct/BioGRID) [PMID 26638075]; POC1B (IntAct/BioGRID) [PMID 26638075, 33961781]; POLR1A (IntAct/BioGRID) [PMID 24981860, 26496610]; POLR1B (BioGRID) [PMID 24981860]; POLR1C (BioGRID) [PMID 24981860, 35271311]; POLR1D (BioGRID) [PMID 24981860]; POLR1E (BioGRID) [PMID 24981860]; POLR1G (BioGRID) [PMID 24981860]; POLR1H (BioGRID) [PMID 24981860]; POLR2A (BioGRID) [PMID 24981860]; POLR2B (BioGRID) [PMID 35271311]; POLR2C (BioGRID) [PMID 24981860]; POLR2D (BioGRID) [PMID 24981860]; POLR2E (IntAct/BioGRID) [PMID 24981860, 33961781, 35271311, 35831314]; POLR2F (BioGRID) [PMID 24981860]; POLR2G (BioGRID) [PMID 24981860]; POLR2H (BioGRID) [PMID 24981860, 35271311]; POLR2I (BioGRID) [PMID 24981860]; POLR2J (BioGRID) [PMID 24981860]; POLR2K (BioGRID) [PMID 35271311]; POLR2L (BioGRID) [PMID 24981860].
PFDN2 interacts with POLR2M (BioGRID) [PMID 24981860]; POLR3A (IntAct/BioGRID) [PMID 24981860, 25036637, 33961781]; POLR3B (BioGRID) [PMID 24981860, 33961781, 35271311]; POLR3D (BioGRID) [PMID 24981860]; POLR3E (IntAct/BioGRID) [PMID 24981860, 26496610]; POLR3H (BioGRID) [PMID 24981860]; POLR3K (BioGRID) [PMID 24981860]; PPP1CA (IntAct/BioGRID) [PMID 27880917, 28330616, 31738558]; PPP1CC (IntAct/BioGRID) [PMID 24366813, 26496610, 28330616, 30344098]; PPP1R3A (BioGRID) [PMID 24366813]; PPP2CB (IntAct/BioGRID) [PMID 19156129]; PPP6R1 (IntAct/BioGRID) [PMID 24255178]; PPP6R2 (IntAct/BioGRID) [PMID 24255178]; PRKAB1 (IntAct/BioGRID) [PMID 17353931, 26344197]; PRKAG3 (IntAct/BioGRID) [PMID 32707033]; PRMT2 (IntAct/BioGRID) [PMID 24981860]; PRPF8 (BioGRID) [PMID 28515276]; PTGES3 (BioGRID) [PMID 35271311]; RABGGTA (BioGRID) [PMID 22863883]; RAC1 (IntAct) [PMID 32814053]; RAF1 (BioGRID) [PMID 36244648]; RC3H2 (BioGRID) [PMID 30209976, 33961781]; RECQL4 (BioGRID) [PMID 29229926]; RFWD3 (IntAct/BioGRID) [PMID 26496610]; RIGI (BioGRID) [PMID 32513696].
PFDN2 interacts with RNF40 (BioGRID) [PMID 35831314]; RPA2 (BioGRID) [PMID 22863883]; RPAP2 (BioGRID) [PMID 33961781, 35271311]; RPAP3 (IntAct/BioGRID) [PMID 17643375, 19450687, 24981860, 25036637, 28561026, 31738558 and 1 more]; RPRD1A (BioGRID) [PMID 24981860]; RPRD1B (BioGRID) [PMID 24981860]; RPRD2 (BioGRID) [PMID 24981860]; RRM1 (BioGRID) [PMID 33961781]; RUVBL1 (BioGRID) [PMID 33961781, 35831314]; RUVBL2 (BioGRID) [PMID 28561026, 33961781, 35271311, 35831314]; SARS1 (BioGRID) [PMID 26344197]; SEC16A (IntAct/BioGRID) [PMID 26496610]; SGO1 (IntAct/BioGRID) [PMID 26496610]; SKIC2 (BioGRID) [PMID 24981860]; SKIC3 (BioGRID) [PMID 24981860]; SKIC8 (IntAct/BioGRID) [PMID 24981860, 33961781, 37689310]; SKP1 (BioGRID) [PMID 35831314]; SLMAP (BioGRID) [PMID 26344197]; SMAP2 (BioGRID) [PMID 29395067]; SNCA (BioGRID) [PMID 17893145]; SNRNP40 (IntAct/BioGRID) [PMID 17353931, 37689310]; SOD1 (IntAct/BioGRID) [PMID 29128334]; STAU1 (BioGRID) [PMID 36232890]; STMN1 (BioGRID) [PMID 26344197]; SUMO1 (BioGRID) [PMID 26344197].
PFDN2 interacts with SUPT6H (IntAct/BioGRID) [PMID 28514442, 33961781]; SWSAP1 (IntAct) [PMID 31665741]; TGOLN2 (BioGRID) [PMID 35696571]; TNFRSF14 (IntAct) [PMID 17353931]; TNIP2 (BioGRID) [PMID 27609421]; TPD52L2 (BioGRID) [PMID 22863883]; TRAF4 (BioGRID) [PMID 33961781]; TRAF7 (BioGRID) [PMID 33961781]; TRIM67 (BioGRID) [PMID 36215168]; TRIP4 (BioGRID) [PMID 27684187]; TUBA1A (IntAct/BioGRID) [PMID 27291054, 29568061, 34079125]; TUBA1B (BioGRID) [PMID 35271311]; TUBA3E (IntAct/BioGRID) [PMID 20360068]; TUBA4A (BioGRID) [PMID 34079125]; TUBB (BioGRID) [PMID 34079125]; TUBB3 (IntAct) [PMID 27291054]; TUBB4B (IntAct/BioGRID) [PMID 20360068, 35271311]; TUBG1 (IntAct/BioGRID) [PMID 23443559, 26496610, 29568061]; TYMS (BioGRID) [PMID 33961781]; UBASH3A (IntAct) [PMID 35914814]; UBE2M (BioGRID) [PMID 28581483]; UBQLN2 (BioGRID) [PMID 22863883]; UCKL1 (BioGRID) [PMID 33961781]; UFL1 (BioGRID) [PMID 32807901]; UQCRC1 (IntAct) [PMID 32814053].
PFDN2 interacts with URI1 (IntAct/BioGRID) [PMID 15923622, 23667685, 24981860, 25036637, 27780869, 28514442 and 3 more]; USP14 (BioGRID) [PMID 30425250]; UXT (IntAct/BioGRID) [PMID 14615539, 24981860, 25036637, 28514442, 31738558, 33961781]; VBP1 (IntAct/BioGRID/HPRD) [PMID 14634002, 22863883, 22939629, 24981860, 25036637, 26344197 and 6 more]; VCAM1 (IntAct) [PMID 22623428]; VHL (IntAct/BioGRID) [PMID 17353931, 33137104]; WAPL (IntAct/BioGRID) [PMID 28514442, 33961781]; WDR18 (BioGRID) [PMID 33961781]; WDTC1 (BioGRID) [PMID 37689310]; WRAP73 (IntAct/BioGRID) [PMID 17353931, 33961781]; WSB2 (IntAct/BioGRID) [PMID 25036637, 33961781]; WWP2 (BioGRID) [PMID 31048545]; YWHAB (BioGRID) [PMID 35831314]; YWHAE (BioGRID) [PMID 35831314]; YWHAG (BioGRID) [PMID 35831314]; YWHAH (BioGRID) [PMID 35831314]; YWHAQ (BioGRID) [PMID 35831314]; YWHAZ (BioGRID) [PMID 35831314]; ZNF726 (IntAct/BioGRID) [PMID 32296183]; ZNHIT2 (BioGRID) [PMID 28561026]; ZRANB1 (BioGRID) [PMID 35944360].
PFDN2 is in a complex with CDC37 (CORUM) [PMID 14743216]; CUL1 (CORUM) [PMID 14615539]; HSP90AA1 (CORUM) [PMID 14743216]; HSP90AB1 (CORUM) [PMID 14743216]; HSPA4 (CORUM) [PMID 14743216]; MAP2K5 (CORUM) [PMID 14743216]; MAP3K3 (CORUM) [PMID 14743216]; MARK2 (CORUM) [PMID 14743216]; PDRG1 (IntAct/CORUM) [PMID 14681455, 14743216, 31738558]; PFDN1 (IntAct/CORUM) [PMID 12456645, 14634002, 14681455, 31738558, 32699605]; PFDN4 (IntAct/CORUM) [PMID 12456645, 14634002, 14681455, 31738558, 32699605]; PFDN5 (IntAct/CORUM) [PMID 12456645, 14634002, 14681455, 31738558, 32699605]; PFDN6 (IntAct/CORUM) [PMID 12456645, 14634002, 14681455, 31738558, 32699605]; POLR2E (CORUM) [PMID 14615539]; RUVBL1 (CORUM) [PMID 14615539]; RUVBL2 (CORUM) [PMID 14615539]; SKP1 (CORUM) [PMID 14615539]; SKP2 (CORUM) [PMID 14615539]; STAP1 (CORUM) [PMID 14615539]; TRAF7 (CORUM) [PMID 14743216]; URI1 (IntAct/CORUM) [PMID 14615539, 14681455, 31738558]; UXT (IntAct) [PMID 14681455, 31738558]; VBP1 (IntAct/CORUM) [PMID 12456645, 14634002, 14681455, 31738558, 32699605]; YWHAB (CORUM) [PMID 14743216]; YWHAE (CORUM) [PMID 14743216].
PFDN2 is in a complex with YWHAG (CORUM) [PMID 14743216]; YWHAH (CORUM) [PMID 14743216]; YWHAQ (CORUM) [PMID 14743216]; YWHAZ (CORUM) [PMID 14743216].